hsa-miR-499-5p
Homo sapiens, Harmonizome dataset TargetScan Predicted Conserved microRNA Targets

Link: http://www.targetscan.org/cgi-bin/targetscan/vert_70/targetscan.cgi?mirg=hsa-miR-499-5p
Set type: microRNA
Association: target gene-microRNA associations predicted using conserved miRNA seed sequences
Measurement: association by computational motif search

Genes (339):
SH3KBP1, TMBIM6, RAB5C, RCN2, PHLDA2, REEP1, MEIS3, OSBPL1A, ARGLU1, SOX5, FNBP4, VPS13A, PTGDR, CPM, PFN2, SOS2, DDX1, WDR82, EDAR, CCDC175, P4HA1, LRRC8C, RSBN1, ARID2, RAB33B,
ANKRD49, RRAGB, MAPK6, SHISA6, SLC30A4, UBE2V2, VCPIP1, MAMDC2, DEPDC1B, CPSF6, NAV2, AHCYL1, ADCYAP1, DENND4C, SYBU, POLB, PTCH1, SLC66A3, CLDN11, NOCT, SLC8A3, MED7, ANKRD40, PACS2, TRIM67,
VAV3, SCRN1, SMIM15, ERO1A, HIC2, EPHA5, EPB41L2, ZNRF2, COMT, UTP11, KDM7A, HNRNPC, TOP1, DNM1L, DCUN1D5, AP3S1, PTAR1, CSRNP3, PTPN14, RRP1B, H2AZ1, TESK2, SINHCAF, PREPL, IRF2BPL,
WTAP, PTBP2, ACBD5, ATRN, CMIP, SOX6, SLC25A12, NRARP, LIN28B, INO80, LRCH2, TANC1, PPP3CA, H3-3B, RNF114, INIP, CCDC198, TRERF1, BLTP3A, ZIC3, PDCD4, RAB22A, PARP9, UBE2V1, PEDS1-UBE2V1,
SPAST, STAU2, TRIM59, TSPAN3, CBX1, CACNB2, E2F3, KLHL42, ZEB2, MAST4, SCN4A, ZDHHC2, KPNA3, MSL1, RNF145, FAM168B, CPSF2, LMCD1, ARHGAP32, UBE2N, YIPF6, USP24, PIM1, CELF2, RTKN2,
LMX1A, FAM169A, FAXC, DCAF12, ATP10B, MEIS1, MTDH, FNIP2, SECISBP2L, PAIP2B, SORL1, CISD2, CHD9, GPC6, MYEF2, DGCR8, EYA4, FNIP1, NAP1L1, ABAT, CDKN1A, FAM168A, CUX1, PTP4A1, UTP18,
SLC12A2, RANBP9, PTPRG, MARCKS, ZSWIM5, DCC, CDK13, GLYR1, GMFB, PHF21B, RHOBTB3, FAM76A, RFX7, SGIP1, SLC41A1, EIF4G2, NOL4L, LRRTM1, ELMOD2, ASB7, SAMD8, MTMR3, HP1BP3, BPHL, NOVA1,
PABPN1L, APC, CDCA4, DDX5, MICOS10, LCOR, GABRA1, KCNN3, ARHGAP23, CHRNA7, GATA4, RNF220, AEBP2, LIMS1, LRP6, CCDC71L, ILF3, MYCBP, SNX13, EPHA3, PDE10A, CDK14, MED13, FAM110B, PPP3CB,
VGLL2, FNDC3A, SDC2, PTBP3, SH2D5, LRRC8A, CDH2, CNTNAP2, CEMIP2, POGZ, NRIP1, HNRNPA2B1, DSG2, JMY, KIF5B, BHLHE41, DYNLT1, DDX3X, FZD8, FKBP5, UBN1, ANKRD13C, SLAIN2, GPBP1, COLQ,
JPH1, EML4, LHFPL2, DLD, RFFL, ACVR2B, EIF4E3, PPP2R2C, ZSWIM6, MYH10, RBM12, KIF3C, SCN2B, TBC1D22B, FOXP2, EEA1, PARM1, IRS2, FAM131B, RIMS1, PRKAR1A, SATB1, PTPDC1, ETS1, HLCS,
TCF12, TSPAN12, CELSR1, E2F1, SNRK, PPM1D, AAK1, DNAJB2, SIX1, SPRED1, RNF44, MICU3, RBMS3, FOXO4, JADE1, UBN2, HOOK3, EFNB1, PIP5K1C, HAPSTR1, CDC27, FGF9, KCNQ5, TBC1D15, STRN,
PRKAA2, STON1, LRP8, PECAM1, ZNF518B, PCDH7, FGF2, DYRK2, SYAP1, TSHZ2, SRGAP2, USP47, C2CD2, EDNRB, XRN1, EFHC1, LARP4B, EBF1, CDK6, TCEANC2, DCP2, IKZF2, ERCC4, XPO4, COL4A3,
MTX3, AKAP5, BNC2, GXYLT1, SH3BGRL2, TMEM178B, BCL11B, CNOT6L, FEM1C, SRCIN1, SLC24A2, CLYBL, LMNB2, EPM2AIP1, TACC1, QKI, ZNF24, SEC62, BTG1, STEAP2, SIKE1, CREBZF, FZD4, TRIM13, MAP3K2,
EIF5, IFFO2, TRDMT1, DNAL1, RAB8B, ENAH, PSD3, SYT1, FUT9, PURB, CELF1, COMMD2, CSNK1G1, SH3TC2
